# alkaline

Organism: Homo sapiens
Source: Harmonizome dataset GeneRIF Biological Term Annotations
Set type: biological term
Association: gene-biological term associations from literature-supported statements describing functions of genes
Measurement: association by literature curation

Genes (75):
- ACP3 (acid phosphatase 3)
- ADA (adenosine deaminase)
- ADIPOQ (adiponectin, C1Q and collagen domain containing)
- AKT1 (AKT serine/threonine kinase 1)
- ALPG (alkaline phosphatase, germ cell)
- ALPI (alkaline phosphatase, intestinal)
- ALPL (alkaline phosphatase, biomineralization associated)
- ALPP (alkaline phosphatase, placental)
- ALPQTL4 (Alkaline phosphatase, plasma level of, QTL4)
- AR (androgen receptor)
- BGLAP (bone gamma-carboxyglutamate protein)
- BMP2 (bone morphogenetic protein 2)
- BMP4 (bone morphogenetic protein 4)
- BMP5 (bone morphogenetic protein 5)
- BMP6 (bone morphogenetic protein 6)
- C3 (complement C3)
- C4A (complement C4A (Chido/Rodgers blood group))
- CALCA (calcitonin related polypeptide alpha)
- CLDN2 (claudin 2)
- COL10A1 (collagen type X alpha 1 chain)
- COL2A1 (collagen type II alpha 1 chain)
- CRP (C-reactive protein)
- CTNNB1 (catenin beta 1)
- CTSC (cathepsin C)
- CYCS (cytochrome c, somatic)
- DKK1 (dickkopf Wnt signaling pathway inhibitor 1)
- ENPP1 (ectonucleotide pyrophosphatase/phosphodiesterase 1)
- ENPP7 (ectonucleotide pyrophosphatase/phosphodiesterase 7)
- FGF2 (fibroblast growth factor 2)
- FHL2 (four and a half LIM domains 2)
- GH1 (growth hormone 1)
- GJA1 (gap junction protein alpha 1)
- GOT1 (glutamic-oxaloacetic transaminase 1)
- HNF1A (HNF1 homeobox A)
- HSPA8 (heat shock protein family A (Hsp70) member 8)
- HVCN1 (hydrogen voltage gated channel 1)
- IGF1 (insulin like growth factor 1)
- IGFBP1 (insulin like growth factor binding protein 1)
- IGFBP5 (insulin like growth factor binding protein 5)
- IL1A (interleukin 1 alpha)
- IL6 (interleukin 6)
- KL (klotho)
- KLF4 (KLF transcription factor 4)
- KLF5 (KLF transcription factor 5)
- LEP (leptin)
- LRP5 (LDL receptor related protein 5)
- LRP6 (LDL receptor related protein 6)
- MMP13 (matrix metallopeptidase 13)
- MMP7 (matrix metallopeptidase 7)
- MSX2 (msh homeobox 2)
- MYD88 (MYD88 innate immune signal transduction adaptor)
- NPY (neuropeptide Y)
- NQO1 (NAD(P)H quinone dehydrogenase 1)
- NR3C1 (nuclear receptor subfamily 3 group C member 1)
- PDGFA (platelet derived growth factor subunit A)
- PDGFB (platelet derived growth factor subunit B)
- PDLIM7 (PDZ and LIM domain 7)
- PIGO (phosphatidylinositol glycan anchor biosynthesis class O)
- PIK3CG (phosphatidylinositol-4,5-bisphosphate 3-kinase catalytic subunit gamma)
- PLAA (phospholipase A2 activating protein)
- PRKAA1 (protein kinase AMP-activated catalytic subunit alpha 1)
- PRKAB1 (protein kinase AMP-activated non-catalytic subunit beta 1)
- PRKAG1 (protein kinase AMP-activated non-catalytic subunit gamma 1)
- REG1A (regenerating family member 1 alpha)
- RRBP1 (ribosome binding protein 1)
- RUNX2 (RUNX family transcription factor 2)
- SNAP23 (synaptosome associated protein 23)
- TAL1 (TAL bHLH transcription factor 1, erythroid differentiation factor)
- TGFB1 (transforming growth factor beta 1)
- TNF (tumor necrosis factor)
- TRPA1 (transient receptor potential cation channel subfamily A member 1)
- TTR (transthyretin)
- VEGFA (vascular endothelial growth factor A)
- VTN (vitronectin)
- WNT1 (Wnt family member 1)
